Abnormality Of The Preputium
Homo sapiens, Harmonizome dataset DisGeNET Gene-Disease Associations

Link: https://www.disgenet.org/browser/0/1/0/C4022016
Set type: disease
Association: gene-disease associations curated from genetic association studies
Measurement: genetic association by data aggregation from genome-wide association and other genetic association studies

Genes (22):
- BRCA1 (BRCA1 DNA repair associated)
- BRCA2 (BRCA2 DNA repair associated)
- BRIP1 (BRCA1 interacting DNA helicase 1)
- ERCC4 (ERCC excision repair 4, endonuclease catalytic subunit)
- FANCA (FA complementation group A)
- FANCB (FA complementation group B)
- FANCC (FA complementation group C)
- FANCD2 (FA complementation group D2)
- FANCE (FA complementation group E)
- FANCF (FA complementation group F)
- FANCG (FA complementation group G)
- FANCI (FA complementation group I)
- FANCL (FA complementation group L)
- FANCM (FA complementation group M)
- MAD2L2 (mitotic arrest deficient 2 like 2)
- PALB2 (partner and localizer of BRCA2)
- RAD51 (RAD51 recombinase)
- RAD51C (RAD51 paralog C)
- RFWD3 (ring finger and WD repeat domain 3)
- SLX4 (SLX4 structure-specific endonuclease subunit)
- UBE2T (ubiquitin conjugating enzyme E2 T)
- XRCC2 (X-ray repair cross complementing 2)
